ZNF83
Homo sapiens, miEAA, miRTarBase mature

microRNAs (50):
hsa-miR-1257, hsa-miR-1539, hsa-miR-155-5p, hsa-miR-181a-5p, hsa-miR-181b-5p, hsa-miR-181c-5p, hsa-miR-181d-5p, hsa-miR-1825, hsa-miR-218-2-3p, hsa-miR-219a-2-3p, hsa-miR-219b-3p, hsa-miR-29b-2-5p, hsa-miR-3064-3p, hsa-miR-3193, hsa-miR-329-5p, hsa-miR-335-5p, hsa-miR-340-5p, hsa-miR-3691-5p, hsa-miR-376b-5p, hsa-miR-376c-5p, hsa-miR-3911, hsa-miR-3925-3p, hsa-miR-4262, hsa-miR-4302, hsa-miR-4320,
hsa-miR-4452, hsa-miR-4712-5p, hsa-miR-4715-3p, hsa-miR-4729, hsa-miR-4752, hsa-miR-4768-5p, hsa-miR-488-3p, hsa-miR-510-3p, hsa-miR-515-5p, hsa-miR-519e-5p, hsa-miR-5681a, hsa-miR-584-5p, hsa-miR-629-3p, hsa-miR-664a-3p, hsa-miR-6730-5p, hsa-miR-6809-3p, hsa-miR-6833-3p, hsa-miR-6844, hsa-miR-6845-3p, hsa-miR-6873-3p, hsa-miR-758-5p, hsa-miR-766-3p, hsa-miR-770-5p, hsa-miR-8056, hsa-miR-8076
